# PMC9046674-Table 6.XLSX-SGT dataset-DOWN

Organism: Homo sapiens
Source: Enrichr library Rummagene signatures
Set type: gene sets mined from supplementary tables of open-access papers
Resource: https://rummagene.com/

Labelled down (405):
VIT, SPIN4, H1-5, DGKK, ZNF595, POMC, SDF2L1, MVB12B, CCR2, PRR5L, ZNF221, ITM2A, HOPX, MSC, ZNF716, FZD2, C1QB, UBE2J1, PAFAH2, DPY19L1, NIBAN2, GPBAR1, LENG9, CCDC122, CHST14,
DCLRE1A, FAM131B, PROK2, LRRC37B, LILRB2, ACTA2, AHSP, SBK1, ZG16B, IDH2, CMKLR1, CCL4L2, SLX1B, LDLR, ANKRD28, CCDC107, SSBP3, LILRA3, FRMPD3, ZNF284, TSPAN4, LRRC37A3, FOXD1, SIRAL2, ULBP3,
PTGER4, SLC2A8, MAD2L2, MAP3K6, EMILIN2, KLF4, METTL24, COX5A, ASGR2, SSBP4, HLA-DQA1, CES1, HCAR2, AKAP12, RAB11FIP5, ADAM15, CLIC3, KLRC2, TRAM2, GPR68, FCGR1A, LAG3, APOBEC3B, KLRG1, ZNF365,
LILRA6, DEFA5, ANXA2, ZNF732, ZNF608, EOMES, PPP5C, MAK, S1PR3, PODN, STARD9, BARD1, SMIM35, YWHAH, CD8A, IGFBP7, LRRC37A2, CYP19A1, VAMP5, HLA-DRB4, MS4A6E, DTNA, FGD6, ZNG1B, TMEM44,
CEP78, GPR34, CTSW, TMEM9, INAVA, PPP2R2B, TRPV3, ZNF90, ZNF726, FUT4, CALHM2, TRIB3, ZNF683, GTF2H2, ENPP5, TLR5, GSTP1, GNGT2, OLIG1, SCD, KCNMA1, GZMH, ZNF718, SAMD3, HOXB9,
EIF5A2, NTSR1, KLRC4, CHST12, GFI1, PTGER2, EEF1AKMT3, SLPI, S1PR5, GPC1, PYHIN1, SDK1, MNDA, PLEKHF1, MYO3B, RHOC, IL2RB, RUSC2, RGS9, LTA4H, C1QC, CDHR2, RNASE1, TACSTD2, CD8B2,
GASK1B, B3GAT1, GLB1L2, HCAR3, CX3CR1, GABRR2, THSD7A, UTS2, CD8B, SCN5A, TGFBR3, C1QA, CD244, ULBP1, ALDH4A1, SLC25A53, CD274, PZP, ZDHHC20, HCST, PHLDB2, NIPAL2, TIPARP, ALDH1A1, LILRB5,
MAP3K8, OSBPL5, PRDM1, UCK2, TTC16, APOBEC3H, PYROXD2, HLA-DQB1, SLC1A3, AMOTL1, GAB3, RHOU, ECT2, CTSG, PNMT, PRRT4, CDCA4, ZNF117, ADGRG1, NPTXR, JAKMIP2, CASP5, GZMK, SLC51A, ANTKMT,
NRG1, SELENBP1, DDX11, CCL5, CRTAM, CLDND2, CACNB3, SLC28A3, FCGR1BP, PAQR4, IL15RA, MINAR1, MATK, CALCRL, LRRC63, TMTC1, CD320, ZNF490, TOX, ANXA2P2, ZNG1F, RAB44, EFNA1, SERPINB10, ADAMTS2,
RCVRN, GZMA, HLA-DQA2, OTUD7A, PLD3, PTCH1, PLAAT3, CDHR1, LILRA1, HLA-DRB3, ADRB2, CD160, NRG2, SNTB1, GAS7, PLA2G15, PTGDR, GTF2H2C, OAF, HPGD, APOBEC3F, PRSS21, NCALD, CTU1, S100A10,
VANGL1, PCDH1, SOX13, CD99, COL17A1, NKG7, LRFN4, AKR1A1, MANEAL, CASP7, LUM, CISD3, PHETA2, CD24, ITPRIPL2, TMEM216, TMEM147, DHCR24, ITPRIPL1, APOBEC3G, ADA, NECAB1, IFNG, ZNF708, CCDC28B,
LILRA2, FASLG, LRRC37A, B4GALNT4, CCL4L1, GTF2H2C_2, H3C14, H3C15, VSIG4, ANXA1, EPHX4, SPRY1, MGST1, SLC4A4, PLEKHA5, RAP2A, XCL1, DRAXIN, DDX11L8, KLRD1, RAB29, SLC35G2, GARNL3, RRM2, OPN3,
SYT11, TBX1, XBP1, PROKR2, CES1P1, HLA-DQB2, BHLHE40, FEZ1, TFEC, ADGRG5, SLX1A, G6PC3, MS4A6A, ABCB1, AJM1, LYAR, ITGA9, ZNF728, DUSP8, B4GALNT3, PCOLCE2, DDX12P, LIMA1, CD101, PRADC1,
LILRA4, SLAMF7, PPP1R26, ZNG1A, SOCS3, RGS3, KCNH3, APOBEC3D, ARHGEF10L, SLC27A3, FCER1A, NSG2, ABHD15, CPA3, COL9A2, ZNG1C, RNASE3, RASSF1, GML, HLA-DRB5, ZNG1E, PIGZ, DTHD1, SYNGR1, LGALS1,
RFX2, KIF21A, CRYBB3, FCRL6, SLC27A1, MYO10, CCR5, PDZD4, AGAP1, CASP4, PIK3R2, HENMT1, GZMB, SMAD7, DYNLL1, EFNA5, ATP8B4, RAP1GAP, LRRC43, PDCD1LG2, IL23R, PCDHGA10, NMUR1, MS4A3, TPST2,
ARHGAP11A, SCN8A, RPL3L, KIAA1671, HLA-DRB1, RAVER2, PDGFD, H3C13, MINPP1, ABI3, TBX21, IER5L, PRSS57, HEATR4, CCL4, GAS1, RALGDS, KLRC1, NIPA1, YWHAQ, PTRH1, RNASE2, ZNF853, XCL2, ULBP2,
SAMD15, JHY, LILRB1, ATP2B4, ZNF618

Study: PMC9046674
